# cortisone reductase deficiency

Organism: Rattus norvegicus
Source: Rat Genome Database disease ontology annotations
Evidence codes: ISO sequence orthology

An endocrine system disease characterized by failure to regenerate the active glucocorticoid cortisol from cortisone resulting in adrenal hyperandrogenism.

Genes annotated directly (2):
- H6pd (hexose-6-phosphate dehydrogenase (glucose 1-dehydrogenase)): ISO from CTD; ISO PMID:12858176
- Hsd11b1 (hydroxysteroid 11-beta dehydrogenase 1): ISO PMID:12858176; ISO from CTD PMID:25526675

Identifier: DOID:0090139
Synonyms: 11-beta-hydroxysteroid dehydrogenase, type i, deficiency of; adrenal androgen excess; adrenal hyperandrogenism; CORTRD
Parent terms: is a hyperandrogenism; is a steroid inherited metabolic disorder; is a Hirsutism
Child terms with annotated genes: cortisone reductase deficiency 2 (1); cortisone reductase deficiency 1 (1)
